# high-affinity zinc transmembrane transporter activity

Organism: Nakaseomyces glabratus CBS 138
Source: Gene Ontology annotations
Aspect: molecular function
Evidence codes: IEA electronic annotation

Enables the transfer of zinc ions (Zn2+) from one side of a membrane to the other, probably powered by proton motive force. In high-affinity transport the transporter is able to bind the solute even if it is only present at very low concentrations.

Genes annotated directly (1):
- CAGL0E01353g: enables, IEA

Identifier: GO:0000006
Synonyms: high affinity zinc uptake transmembrane transporter activity
Parent terms: is a zinc ion transmembrane transporter activity
